Organism: Homo sapiens
Source: RegNetwork

Targets (1):
MLH1

Regulator: PMS1 (PMS1 homolog 1, mismatch repair system component)
